Disease: Adams-Oliver syndrome
Species: Mus musculus
Database: Alliance of Genome Resources disease annotations
Description: A syndrome characterized by defects of the scalp (aplasia cutis congenita), abnormalities of the fingers, toes, arms and legs.
Identifier: DOID:0060227
Synonyms: absence defect of limbs, scalp, and skull; AOS; aplasia cutis congenita, congenital heart defect, and frontonasal cysts; aplasia cutis congenita with terminal transverse limb defects; aplasia cutis of the scalp; congenital defect of skull and scalp
Parent terms: is a ectodermal dysplasia; is a syndrome; is a scalp dermatosis; is a Congenital Limb Deformities
Child terms with annotated genes: Adams-Oliver syndrome 3 (1)
Evidence codes: IEA electronic annotation; TAS traceable author statement

Associated genes (6):
- Dock6 (dedicator of cytokinesis 6): implicated via orthology, IEA based on DOCK6 (Hsa)
- Arhgap31 (Rho GTPase activating protein 31): implicated via orthology, IEA based on ARHGAP31 (Hsa)
- Rbpj (recombination signal binding protein for immunoglobulin kappa J region): implicated via orthology, IEA based on Su(H) (Dme)
- Eogt (EGF domain specific O-linked N-acetylglucosamine transferase): implicated via orthology, IEA based on EOGT (Hsa)
- Dll4 (delta like canonical Notch ligand 4): implicated, TAS (Dll4<tm1Frad>) PMID:33899511 | implicated via orthology, IEA based on DLL4 (Hsa)
- Notch1 (notch 1): implicated via orthology, IEA based on NOTCH1 (Hsa)
